Organism: Homo sapiens
Source: Harmonizome dataset Tabula Sapiens Gene-Cell Associations
Set type: cell type
Association: gene-cell type associations by differential expression of gene across cell types
Measurement: gene expression by RNA-seq

Genes (100):
ANXA4 SLC4A4 AKAP7 TTYH1 SCD5 ENC1 CCND1 ACSM3 NEURL1 GMNN CFTR PNLDC1 KCNK5 ADRA2A ABCC3 SLC45A4 AGRN GOLGA7B KIFC3 FLRT2 PDE8B CITED4 SFRP5 TFPI2 NCMAP
RIC8B SERAC1 CLDN9 ARHGEF40 GLIS3 EPHB6 ANXA9 UNC5CL MNX1 HHEX SLC44A3 ACSS1 FAM171A1 CLCN2 GABRB3 FGFR4 DCDC2 PMEPA1 TM4SF4 SLC16A7 SV2B EEPD1 CLDN10 GPR63 ARNT2
CHAF1B SCN8A CASR SEMA6A POU6F2 TMEM63A KIF12 TRPV6 NCK2 CYP4V2 ADORA1 MYO3B PLXNB1 MBOAT4 WNK2 B3GALT5 SLC3A1 PROX1 ONECUT2 PDE3A PKHD1 MPP3 FSTL3 UBD ARSD
PIWIL4 COL9A3 UGT2B15 NOXA1 HEG1 IQCK SCTR TGFA FZD5 NKX6-1 GPRC5B DRC4 PDIA5 FGFR3 HOMER2 CLMN MYO1B CHST4 SOX6 NTRK2 AGBL3 VSIG10 GMCL1 HSD17B2 SLC6A20

Gene set: Pancreas-pancreatic ductal cell
pancreatic ductal cell from pancreas associated with CL_0002079 (Tabula Sapiens)
